# porphyrin-containing compound metabolic process

Organism: Arabidopsis thaliana
Source: Gene Ontology annotations
Aspect: biological process
Evidence codes: IEA electronic annotation; IMP mutant phenotype

The chemical reactions and pathways involving any member of a large group of derivatives or analogs of porphyrin. Porphyrins consists of a ring of four pyrrole nuclei linked each to the next at their alpha positions through a methine group.

Genes annotated directly (2):
- HEME2 (Uroporphyrinogen decarboxylase): involved in, IEA
- TSPO (TSPO(outer membrane tryptophan-rich sensory protein)-like protein): acts upstream of or within, IMP PMID:21317376

Further genes annotated to more specific terms (76):
ABC1, ACD1, ACD2, ACDO1, ACLA-1, ALB1, AT1G74470, AT2G40400, AT3G03890, AT4G11910, AT4G11911, AT5G38520, AT5G63290, CH1, CHLI1, CHLI2, CHLM, CIP7, CLA1, CLH1, CLH2, COX10, COX15, CRD1, CYP89A9,
DXPS1, EMB3143, ETFBETA, FC1, FC2, FdC2, FLU, G4, GSA1, GSA2, GUN4, GUN5, HCAR, HEMA1, HEMA2, HEMA3, HEMB1, hemb2, HEMC, HEMD, HEME1, hemf2, HEMG2, HO2, HO3,
HO4, IPP1, IPP2, ISPF, LIN2, LZF1, MES16, NOL, NPQ1, NYC1, NYE1, PCB2, PIL5, POR C, PORA, PORB, PPH, PPOX, PSB29, RIF10, RSR4, SIRB, SOX, TED4, UPM1,
VTE1

Identifier: GO:0006778
Parent terms: is a tetrapyrrole metabolic process
Child terms with annotated genes: porphyrin-containing compound biosynthetic process (50); porphyrin-containing compound catabolic process (21); chlorophyll metabolic process (65); heme metabolic process (19); uroporphyrinogen III metabolic process (1)
